# Ly-364947

Organism: Homo sapiens
Source: Harmonizome dataset CTD Gene-Chemical Interactions
Set type: chemical
Association: gene-chemical associations by manual literature curation
Measurement: association by literature curation

Genes (7):
BAX, BCL2, MAPK1, MAPK3, CASP3, TGFB1, SMAD2

Link: http://ctdbase.org/detail.go?type=chem&acc=C520284
